Organism: Xenopus tropicalis
Source: Gene Ontology annotations
Aspect: biological process
Evidence codes: IBA biological aspect of ancestor

Genes annotated directly: involved in, IBA (11):
- slc2a1 (solute carrier family 2 (facilitated glucose transporter), member 1)
- slc2a11 (solute carrier family 2 member 11)
- slc2a11.2 (solute carrier family 2 member 11 gene 2)
- slc2a11l2 (solute carrier family 2, facilitated glucose transporter member 11-like 2)
- slc2a2 (solute carrier family 2 member 2)
- slc2a3 (solute carrier family 2 member 3)
- slc2a4 (solute carrier family 2 (facilitated glucose transporter), member 4)
- slc2a5 (solute carrier family 2 member 5)
- slc2a7 (solute carrier family 2 member 7)
- slc2a9 (solute carrier family 2 member 9)
- slc2a9l (solute carrier family 2, facilitated glucose transporter member 9 like)

GO term: dehydroascorbic acid transport
The directed movement of dehydroascorbate into, out of or within a cell, or between cells, by means of some agent such as a transporter or pore. Dehydroascorbate, 5-(1,2-dihydroxyethyl)furan-2,3,4(5H)-trione, is an oxidized form of vitamin C.
Identifier: GO:0070837
Synonyms: dehydroascorbate transport
Parent terms: is a vitamin transport
